Organism: Xenopus laevis
Source: Xenbase phenotype annotations

Genes whose perturbation gives this phenotype (4):
- atp6v0c.L (ATPase, H+ transporting, lysosomal 16kDa, V0 subunit c L homeolog): mRNA injection PMID:21761475
- atp6v0c.S (ATPase, H+ transporting, lysosomal 16kDa, V0 subunit c S homeolog): mRNA injection PMID:21761475
- ras-dva1.L (ras-related protein ras-dva L homeolog): morpholino injection PMID:16670431
- ras-dva1.S (ras-related protein ras-dva S homeolog): morpholino injection PMID:16670431

Phenotype: abnormal pharyngeal arch morphology
Any unspecified morphological anomaly of the pharyngeal arch, such as, for example, abnormal shape or colour.
Identifier: XPO:0102223
Synonyms: abnormal morphology of pharyngeal arch
